# transforming growth factor beta receptor binding

Organism: Sus scrofa
Source: Gene Ontology annotations
Aspect: molecular function
Evidence codes: IBA biological aspect of ancestor; IEA electronic annotation; ISS sequence or structural similarity

Binding to a transforming growth factor beta receptor.

Genes annotated directly (3):
- TGFB2 (transforming growth factor beta 2): enables, IEA; ISS
- TGFBR3 (transforming growth factor beta receptor 3): enables, ISS PMID:1333192
- AMH (anti-Mullerian hormone): enables, IBA

Genes annotated directly: enables, IEA (7):
LEFTY2, LOC100524517, RASL11B, SMAD2, TGFB1, TGFB3, USP15

Further genes annotated to more specific terms (8):
- ENG (endoglin)
- TGFBR1 (transforming growth factor beta receptor 1)
- TGFBR3L (transforming growth factor beta receptor 3 like)
- SNX6 (sorting nexin 6)
- SMAD6 (SMAD family member 6)
- SMAD7 (SMAD family member 7)
- FERMT2 (FERM domain containing kindlin 2)
- TGFBR2 (transforming growth factor beta receptor 2)

Identifier: GO:0005160
Synonyms: TGF-beta receptor binding; TGFbeta receptor binding
Parent terms: is a cytokine receptor binding
Child terms with annotated genes: type II transforming growth factor beta receptor binding (8); type I transforming growth factor beta receptor binding (9); type III transforming growth factor beta receptor binding (3)
